Organism: Homo sapiens
Source: Harmonizome dataset MotifMap Predicted Transcription Factor Targets
Set type: transcription factor
Association: target gene-transcription factor associations predicted using known transcription factor binding site motifs
Measurement: association by computational motif search

Genes (80):
C4orf51 CNGA4 ASPDH HAT1 VMA21 TTC16 BMP6 TRIM39 PHOSPHO2-KLHL23 C20orf202 CX3CL1 VTA1 FNBP4 SPOCD1 MIR4453HG KLHL41 OPRL1 ADRA2A TTC8 GPR19 TUSC3 ITGB8 PRKCSH LRRC43 GRM3
THNSL1 FCHO1 C16orf86 MAGED1 MKLN1 DNAI2 PTPRE DCDC2B PFKFB2 MED9 LTBP4 CCDC60 SAXO4 FAM110A DYDC2 DNAH1 CIMIP1 ELAPOR1 RFC5 NRGN DNAAF19 TMEM109 DNAI1 NAA60 HELT
EFNB3 BBS5 MAP7D1 AP1M1 FOXN3-AS1 GTF2IRD2B TTC12 PHOSPHO2 SPMIP7 BCL2L1 CYTH2 HM13 WDR17 MIR3117 CFAP54 FGR PTDSS2 RIBC2 ARMC3 FAM76A MSH5-SAPCD1 ZBTB48 PDCD6 ERLN UBE2U
CFAP47 SH2D5 MED25 CIMIP6 NYAP1

Gene list: MIF-1
